Panel: Mendeliome (part 19 of 24)
Species: Homo sapiens
Database: PanelApp Australia gene panels (green: diagnostic grade; amber: borderline; red: low evidence)
Description: This panel was developed and is maintained by VCGS, and contains genes currently associated with Mendelian gene disorders. This excludes genes listed in the Incidentalome. It is a consensus panel used by RMH.

Genes on the panel, continued:
- CFAP276: amber, (monoallelic; Charcot-Marie-Tooth disease, intermediate or demyelinating, MONDO:0015626, C1orf194-related) PMID:31199454 PMID:32592472
- FOXJ3: amber, (monoallelic; Focal epilepsy, MONDO:0005384, FOXJ3-related) PMID:41803108
- POLRMT: green, (both monoallelic and biallelic; Combined oxidative phosphorylation deficiency 55, MIM# 619743; intellectual disability) PMID:33602924
- BRIP1: green, (biallelic; Fanconi anaemia, complementation group J, MIM# 609054) PMID:27107905
- CEP76: green, (biallelic; complex neurodevelopmental disorder MONDO:0100038; Joubert syndrome)
- GJB6: green, (both monoallelic and biallelic; Deafness, autosomal dominant 3B, MIM# 612643; Deafness, autosomal recessive 1B, MIM# 612645) PMID:11017065 PMID:23219093
- RNASEH1: green, (biallelic; Progressive external ophthalmoplegia with mitochondrial DNA deletions, autosomal recessive 2 MIM#616479) PMID:26094573 PMID:31258551
- ATG4D: green, (biallelic; Neurodevelopmental disorder, MONDO:0700092, ATG4D-related; Spermatogenic failure 101, MIM# 621269) PMID:33988247
- ARSB: green, (biallelic; Mucopolysaccharidosis type VI (Maroteaux-Lamy), MIM# 253200; MONDO:0009661) PMID:11668612
- PIGS: green, (biallelic; Glycosylphosphatidylinositol biosynthesis defect 18	618143) PMID:30269814
- IGKC: amber, (biallelic; recurrent infections associated with rare immunoglobulin isotypes deficiency MONDO:0013576)
- INPPL1: green, (biallelic; Opsismodysplasia MIM#258480) PMID:23273567 PMID:34529350
- CHRM3: green, (biallelic; Prune belly syndrome, MIM# 100100) PMID:22077972 PMID:31441039
- KCNN4: green, (monoallelic; Dehydrated hereditary stomatocytosis 2, MIM#	616689) PMID:26148990 PMID:26198474
- PSMG2: red, (biallelic; Proteasome-associated autoinflammatory syndrome 4, MIM#	619183; CANDLE syndrome) PMID:30664889
- TENM1 (teneurin transmembrane protein 1): red, (unknown)
- RAG2: green, (biallelic; Recombinase activating gene 2 deficiency MONDO:0000573) PMID:9630231 PMID:11313270
- PIK3C2B: amber, (monoallelic; familial partial epilepsy - MONDO#0017704)
- P2RY12: green, (both monoallelic and biallelic; Bleeding disorder, platelet-type, 8, MIM# 609821; MONDO:0012354) PMID:11196645 PMID:12578987
- LONP2: red, (unknown)
- HPD: green, (both monoallelic and biallelic (but biallelic mutations cause a more severe disease form); Hawkinsinuria (MIM#140350), AD; Tyrosinemia type III (MIM#276710), AR) PMID:10942115 PMID:17560158
- CPD: green, (biallelic; Nonsyndromic genetic hearing loss, MONDO:0019497, CPD-related)
- NDUFS8: green, (biallelic; Mitochondrial complex I deficiency, nuclear type 2 MIM#618222) PMID:23430795 PMID:9837812
- RBMX: amber, (x-linked; Intellectual developmental disorder, syndromic 11, Shashi type, MIM#300238; Gustavson syndrome, MIM# 309555) PMID:25256757 PMID:34260915
- FKTN: green, (biallelic; Muscular dystrophy-dystroglycanopathy MONDO:0018276) PMID:9690476 PMID:19017726
- GNAO1: green, (monoallelic; Epileptic encephalopathy, early infantile, 17, MIM#615473; Neurodevelopmental disorder with involuntary movements, MIM# 617493) PMID:28747448 PMID:30682224
- GATAD2A: green, (monoallelic; Neurodevelopmental disorder, MONDO:0700092, GATAD2A-related) PMID:37181331 PMID:17565372
- MIA3: green, (biallelic; Ondontochondrodysplasia 2 with hearing loss and diabetes	, MIM#619269) PMID:32101163 PMID:33778321
- CFAP70 (cilia and flagella associated protein 70): red, (biallelic; spermatogenic failure MONDO:0004983) PMID:31621862
- BAIAP2: green, (monoallelic; Developmental and epileptic encephalopathy 120, MIM# 621468) PMID:41133935 PMID:38149472
- PCDHA13: red, (monoallelic; Hypoplastic left heart syndrome, MONDO:0004933) PMID:40988636
- SF1: green, (monoallelic; Neurodevelopmental disorder, MONDO:0700092, SF1-related)
- SPRY1: amber, (biallelic; Craniosynostosis, SPRY1-related, MONDO:0015469) PMID:36543535
- FDFT1: green, (both monoallelic and biallelic (but biallelic mutations cause a more severe disease form); squalene synthase deficiency MONDO:0032566; porokeratosis MONDO:0006602, FDFT1-related) PMID:29909962 PMID:38653249
- TSPYL1: green, (biallelic; Sudden infant death with dysgenesis of the testes syndrome (MIM#608800); sudden infant death-dysgenesis of the testes syndrome MONDO:0012124) PMID:15273283 PMID:19463995
- GRIN2B: green, (monoallelic; GRIN2B-related complex neurodevelopmental disorder MONDO:0700350; Developmental and epileptic encephalopathy 27 MIM#616139) PMID:28377535
- ATP5PB: red, (monoallelic; Hypermetabolism due to uncoupled mitochondrial oxidative phosphorylation-2 (HUMOP2), MIM#620085) PMID:36239646
- DDX17: green, (monoallelic; Neurodevelopmental disorder (MONDO#0700092), DDX17-related)
- ALG12: green, (biallelic; Congenital disorder of glycosylation, type Ig, MIM# 607143) PMID:31481313
- TAP2: green, (biallelic; MHC class I deficiency 2, MIM#	620813; Bare lymphocyte syndrome, type I, due to TAP2 deficiency MIM# 604571) PMID:7517574 PMID:9232449
- PGM1: green, (biallelic; Congenital disorder of glycosylation, type It 614921; Glycogen storage disorder XIV) PMID:19625727 PMID:24499211
- EXD3: red, (monoallelic; Cataract, MONDO:0005129, EXD3-related) PMID:37396523
- CCNB3: green, (biallelic; Recurrent pregnancy loss, susceptibility to, MONDO:0000144, CCNB3-related) PMID:35722368 PMID:32938693
- MT-ND4: green, (mitochondrial; Mitochondrial disease (MONDO:0044970), MT-ND4-related) PMID:12707444 PMID:16120329
- CPE (carboxypeptidase E): green, (biallelic; Intellectual developmental disorder and hypogonadotropic hypogonadism, MIM# 619326) PMID:26120850 PMID:32936766
- TAPBP: amber, (biallelic; Bare lymphocyte syndrome, type I, MIM# 604571; MHC class I deficiency 3, MIM# 620814) PMID:38866210 PMID:12149238
- NKX3-2: green, (biallelic; Spondylo-megaepiphyseal-metaphyseal dysplasia - MIM#613330) PMID:20004766 PMID:29704686
- VWA1: green, (biallelic; Hereditary motor neuropathy) PMID:33459760 PMID:33693694
- VIM: green, (monoallelic; Cataract 30, pulverulent 116300; frontonasal dysostosis and premature aging) PMID:19126778 PMID:26694549
- PIK3R1: green, (monoallelic; SHORT syndrome, MIM # 269880; Immunodeficiency 36, MIM#616005) PMID:32048120 PMID:27076228
- SF3B1: green, (monoallelic; complex neurodevelopmental disorder MONDO:0100038, SF3B1-related) PMID:41577671
- NADSYN1: green, (biallelic; Vertebral, cardiac, renal, and limb defects syndrome 3, MONDO:0030077; Vertebral, cardiac, renal, and limb defects syndrome 3, OMIM:618845) PMID:31883644
- PRIMPOL: red, (monoallelic; Myopia 22, autosomal dominant, MIM# 615420) PMID:23579484 PMID:25262353
- POPDC1: green, (biallelic; Muscular dystrophy, limb-girdle, autosomal recessive 25, MIM# 616812) PMID:26642364 PMID:32528171
- DNALI1: green, (biallelic; Spermatogenic failure, MONDO:0004983, DNALI1-related) PMID:40298292 PMID:38212584
- NLRP12: green, (monoallelic; Familial cold autoinflammatory syndrome 2 - MIM#611762) PMID:18230725 PMID:21360512
- PCBP1: green, (monoallelic; Neurodevelopmental disorder, MONDO:0700092, PCBP1-related) PMID:41415500
- COL1A2: green, (both monoallelic and biallelic; Combined osteogenesis imperfecta and Ehlers-Danlos syndrome 2, MIM# 619120; Ehlers-Danlos syndrome, arthrochalasia type, 2, MIM# 617821) PMID:28306229 PMID:32091183
- PDE2A: green, (biallelic; Paroxysmal dyskinesia; Intellectual developmental disorder with paroxysmal dyskinesia or seizures, MIM# 619150Intellectual developmental disorder with paroxysma) PMID:32467598 PMID:32196122
- ATP5F1E: green, (biallelic; Mitochondrial complex V (ATP synthase) deficiency, nuclear type 3 MIM#614053) PMID:20566710 PMID:27626380
- ZBTB42: amber, (biallelic; Lethal congenital contracture syndrome 6, MIM# 616248) PMID:25055871
- DCN (decorin): green, (monoallelic; Corneal dystrophy, congenital stromal, MIM# 610048) PMID:15671264 PMID:16935612
- CHD7: green, (monoallelic; Hypogonadotropic hypogonadism 5 with or without anosmia MIM#612370; CHARGE syndrome MIM#214800) PMID:26411921
- CLN5: green, (biallelic; Ceroid lipofuscinosis, neuronal, 5, MIM# 256731; MONDO:0009745) PMID:20157158
- RNF213: green, (monoallelic; Susceptibility to Moyamoya disease 2, (MIM# 607151)) PMID:37924258 PMID:28635953
- GCNT2: green, (biallelic; Cataract 13 with adult i phenotype, OMIM # 116700) PMID:15161861 PMID:27936067
- IQSEC2: green, (x-linked; Intellectual developmental disorder, X-linked 1, MIM# 309530; Neurodevelopmental disorder, X-linked, with poor or absent speech and behavioral abnormalities, MI) PMID:31415821 PMID:20473311
- PGBD5: green, (biallelic; Neurodevelopmental disorder with seizures, hypotonia, and variable spasticity, MIM#	621482) PMID:41533792
- NT5C2 (5'-nucleotidase, cytosolic II): green, (biallelic; Spastic paraplegia 45, autosomal recessive, MIM# 613162; MONDO:0013165) PMID:24482476 PMID:32153630
- HGSNAT (heparan-alpha-glucosaminide N-acetyltransferase): green, (biallelic; Mucopolysaccharidosis type IIIC (Sanfilippo C), MIM# 252930; MONDO:0009657) PMID:19479962 PMID:31228227
- MAP3K3: green, (monoallelic; Cerebral cavernous malformations 5, MIM# 621032) PMID:33729480 PMID:35355835
- ERBB3: green, (biallelic; Lethal congenital contractural syndrome 2, MIM# 607598; Visceral neuropathy, familial, 1, autosomal recessive, MIM# 243180) PMID:17701904 PMID:31752936
- NDUFA9: green, (biallelic; Mitochondrial complex I deficiency, nuclear type 26 - MIM#618247) PMID:26425749 PMID:28671271
- PTS: green, (biallelic; Hyperphenylalaninemia, BH4-deficient, A, MIM# 261640)
- SUZ12: green, (monoallelic; Imagawa-Matsumoto syndrome, MIM# 618786) PMID:31736240 PMID:28229514
- CREB3L3: green, (monoallelic; Hypertriglyceridaemia-2, MIM#619324) PMID:32580631 PMID:29954705
- NUDCD3: green, (biallelic; severe combined immunodeficiency MONDO:0015974) PMID:38787962
- GSS: green, (biallelic; inherited glutathione synthetase deficiency MONDO:0017909; Glutathione synthetase deficiency MIM#266130) PMID:8896573 PMID:9215686
- PLEK: red, (monoallelic; Deafness, autosomal dominant 58	 MIM#615654) PMID:32337552 PMID:19159392
- MYBPC1: green, (both monoallelic and biallelic; Arthrogryposis, distal, type 1B 614335; Lethal congenital contracture syndrome 4, MIM# 614915) PMID:20045868 PMID:22610851
- KLK4: green, (biallelic; Amelogenesis imperfecta, type IIA1, MIM# 204700) PMID:15235027 PMID:23355523
- UQCC3: amber, (biallelic; Mitochondrial complex III deficiency, nuclear type 9, MIM# 616111) PMID:25008109 PMID:28804536
- COX6B1: green, (biallelic; Mitochondrial complex IV deficiency, nuclear type 7, MIM# 619051) PMID:18499082 PMID:24781756
- RBL2: green, (biallelic; Intellectual disability; Brunet-Wagner neurodevelopmental syndrome, MIM# 619690) PMID:32105419 PMID:9806916
- PXDN: green, (biallelic; Anterior segment dysgenesis 7, with sclerocornea, MIM# 269400) PMID:21907015 PMID:24939590
- VAV1: red, (monoallelic; Common variable immnodeficiency) PMID:20638113 PMID:23058036
- LRP2: green, (biallelic; Donnai-Barrow syndrome, MIM# 222448) PMID:17632512
- MFRP: green, (biallelic; Microphthalmia, isolated 5, MIM# 611040) PMID:17167404 PMID:18554571
- BRWD3: green, (x-linked; Intellectual developmental disorder, X-linked 93, MIM # 300659) PMID:17668385 PMID:30628072
- KY: green, (biallelic; Myopathy, myofibrillar, 7, MIM#617114) PMID:11136708 PMID:27485408
- TUBA8: amber, (monoallelic; Macrothrombocytopaenia, isolated, 2, autosomal dominant, MIM# 619840) PMID:34704371
- TALDO1 (transaldolase 1): green, (biallelic; Transaldolase deficiency , MIM#606003) PMID:35186000 PMID:26238251
- SLC2A4RG: red, (unknown)
- RFX3: green, (monoallelic; RFX3-related neurodevelopmental disorder MONDO:0700092) PMID:33658631
- AP4E1: green, (biallelic; Spastic paraplegia 51, autosomal recessive, MIM# 613744) PMID:20972249 PMID:21620353
- AP3B2: green, (biallelic; Developmental and epileptic encephalopathy 48, MIM# 617276) PMID:27431290 PMID:27866705
- TOP6BL: amber, (biallelic; Infertility disorder, MONDO:0005047, C11orf80-related; hydatidiform mole, recurrent, 4, MONDO:0032747) PMID:30388401 PMID:36732965
- MT-ND4L: amber, (mitochondrial; Mitochondrial disease (MONDO:0044970), MT-ND4L-related) PMID:8680405 PMID:11935318
- SLC22A5: green, (biallelic; Carnitine deficiency, systemic primary, MIM# 212140, MONDO:0008919) PMID:9916797 PMID:10072434
- PMM2: green, (biallelic; Congenital disorder of glycosylation, type Ia (MIM#212065); Hyperinsulinaemic Hypoglycaemia and Polycystic Kidney Disease (HIPKD), MONDO:0020642, PMM2-related) PMID:28108845 PMID:28373276
- ZNFX1: green, (biallelic; Immunodeficiency 91 and hyperinflammation, MIM# 619644) PMID:33872655 PMID:33876776
- TFAP2B: green, (monoallelic; Char syndrome, MIM# 169100; Patent ductus arteriosus 2, MIM#	617035) PMID:31292255 PMID:11505339
- XIST: green, (x-linked; X-inactivation, familial skewed, MIM# 300087)
- KDM3B: green, (monoallelic; Diets-Jongmans syndrome, MIM# 618846; Intellectual disability) PMID:30929739
- MT-CO3: green, (mitochondrial; Mitochondrial disease MONDO:0044970, MT-CO3-related) PMID:20525945 PMID:11063732
- KIAA0753: green, (biallelic; Orofaciodigital syndrome XV, MIM# 617127; Joubert syndrome 38, MIM# 619476) PMID:31816441 PMID:28220259
- NDP (norrin cystine knot growth factor NDP): green, (x-linked; Norrie disease MONDO:0010691; Exudative vitreoretinopathy 2, X-linked, MIM 305390) PMID:23444378 PMID:8268931
- FOXRED1: green, (biallelic; Mitochondrial complex I deficiency, nuclear type 19 MIM#618241) PMID:33613441
- ZPBP (zona pellucida binding protein): red, (biallelic; spermatogenic failure MONDO:0004983) PMID:31985809 PMID:17664285
- SMAD2: green, (monoallelic; Loeys-Dietz syndrome 6, MIM# 619656; Congenital heart defects, multiple types, 8, with or without heterotaxy, MIM# 619657) PMID:29967133 PMID:30157302
- NXT2 (nuclear transport factor 2 like export factor 2): amber, (x-linked; Spermatogenic failure, MONDO:0004983, NXT2-related) PMID:35013161
- B3GALT6: green, (biallelic; Al-Gazali syndrome, MIM# 609465; Ehlers-Danlos syndrome, spondylodysplastic type, 2, MIM# 615349, MONDO:0014139) PMID:25149931 PMID:29443383
- WNT3: red, (biallelic; Tetra-amelia syndrome 1, MIM# 273395) PMID:14872406
- CSF3R: green, (biallelic; Neutropaenia, severe congenital, 7, autosomal recessive, MIM# 617014) PMID:24753537 PMID:26324699
- HYDIN: green, (biallelic; Ciliary dyskinesia, primary, 5 (MIM#608647)) PMID:23022101 PMID:23849777
- UBIAD1: green, (monoallelic; Corneal dystrophy, Schnyder type, MIM# 121800) PMID:18176953 PMID:23169578
- DHDDS: green, (both monoallelic and biallelic; Developmental delay and seizures with or without movement abnormalities, MIM#617836; Congenital disorder of glycosylation, type 1bb, MIM# 621567)
- NRIP1: amber, (monoallelic; congenital anomalies of kidney and urinary tract 3 MONDO:0032646) PMID:28381549 PMID:34525250
- TRAC: green, (biallelic; Immunodeficiency 7, TCR-alpha/beta deficient, MIM#615387; TCR-alpha-beta-positive T-cell deficiency, MONDO:0014160) PMID:21206088 PMID:41103553
- NANS: green, (biallelic; Spondyloepimetaphyseal dysplasia, Camera-Genevieve type - MIM#610442) PMID:8152878 PMID:15726110
- HPCA: green, (biallelic; Dystonia 2, torsion, autosomal recessive, MIM# 224500; MONDO:0009141) PMID:25799108 PMID:30991467
- BUD13: amber, (biallelic; Achalasia-progeroid syndrome, MIM# 621123) PMID:35670808
- ALDH4A1: green, (biallelic; Hyperprolinemia, type II MIM#239510; disorders of ornithine or proline metabolism) PMID:9700195 PMID:34037900
- APRT: green, (biallelic; Adenine phosphoribosyltransferase deficiency MIM#614723) PMID:2227934
- ZNF445: red, (biallelic; Temple syndrome; Multi locus imprinting disturbance (MLID)) PMID:34039421 PMID:30602440
- PHKB: green, (biallelic; Phosphorylase kinase deficiency of liver and muscle, autosomal recessive 261750; Glycogen storage disease IXb, MONDO:0009868) PMID:9215682 PMID:25266922
- HARS2: green, (biallelic; Perrault syndrome 2, MIM# 614926) PMID:31827252
- P3H1: green, (biallelic; Osteogenesis imperfecta, type VIII, MIM#	610915) PMID:17277775 PMID:19088120
- ISCU: green, (both monoallelic and biallelic; Myopathy with lactic acidosis, hereditary, MIM# 255125) PMID:29079705 PMID:18304497
- SMAD7: red, (monoallelic; {Colorectal cancer, susceptibility to, 3} 612229)
- ABCA12: green, (biallelic; Ichthyosis, congenital, autosomal recessive 4A (MIM#601277); Ichthyosis, congenital, autosomal recessive 4B (harlequin) (MIM#242500)) PMID:31168818 PMID:19664001
- KIF20A: red, (biallelic; Cardiomyopathy, familial restrictive, 6, MIM# 619433) PMID:29357359
- EDN3: green, (both monoallelic and biallelic; Central hypoventilation syndrome, congenital, MIM# 209880; Waardenburg syndrome, type 4B, MIM# 613265) PMID:8630502 PMID:11303518
- SCN7A: red, (biallelic; Holoprosencephaly) PMID:32732226
- TRIM74: red, (biallelic; Neurodevelopmental disorder, TRIM74-related, MONDO:0700092) PMID:40735933
- BANF1: amber, (both monoallelic and biallelic; Nestor-Guillermo progeria syndrome, MIM# 614008; Neurodevelopmental disorder, MONDO:0700092, BANF1-related) PMID:32783369 PMID:21549337
- CYCS: green, (monoallelic; Thrombocytopenia 4, MIM# 612004) PMID:24326104 PMID:18345000
- YWHAE: green, (monoallelic; Neurodevelopmental disorder, MONDO:0700092) PMID:36999555
- FKBP14: green, (biallelic; Ehlers-Danlos syndrome, kyphoscoliotic type, 2, MIM# 614557) PMID:22265013 PMID:24773188
- HCFC1: green, (x-linked; Mental retardation, X-linked 3 (methylmalonic acidemia and homocysteinemia, cblX type ) 309541) PMID:23000143
- IKZF3: green, (monoallelic; Immunodeficiency 84, MIM# 619437) PMID:34155405
- HAO1: red, (unknown)
- APOA4: green, (monoallelic; Hereditary amyloidosis, MONDO:0018634, APOA4-related; Tubulointerstitial kidney disease, autosomal dominant 6, MIM# 621106) PMID:38096951
- VMA22: green, (biallelic; Congenital disorder of glycosylation, type IIo (MIM# 616828)) PMID:26833332
- KRT85: green, (biallelic; Ectodermal dysplasia 4, hair/nail type MIM#602032) PMID:16525032 PMID:19865094
- NFXL1: amber, (biallelic; Syndromic disease (MONDO:0002254), NFXL1-related) PMID:40430072 PMID:41024252
- SUMF1: green, (biallelic; Multiple sulfatase deficiency (MIM#272200)) PMID:17360554 PMID:25885655
- TMEM184B: green, (monoallelic; Neurodevelopmental disorder (MONDO:0700092), TMEM184B-related) PMID:39006436
- OTOG: green, (biallelic; Deafness, autosomal recessive 18B - MIM#614945) PMID:29800624 PMID:23122587
- SMC3: green, (monoallelic; Cornelia de Lange syndrome 3, MIM#610759) PMID:18996922 PMID:25655089
- HSPG2: green, (biallelic; Schwartz-Jampel syndrome, type 1, MIM# 255800; MONDO:0009717) PMID:11101850 PMID:16927315
- ERLIN2: green, (both monoallelic and biallelic; Spastic paraplegia 18, autosomal recessive, MIM# 611225; Spastic paraplegia 18A, autosomal dominant, MIM# 620512) PMID:23109145 PMID:21330303
- GBP1 (guanylate binding protein 1): amber, (unknown; Congenital hypothyroidism, MONDO:0018612) PMID:34194003
- GBA2: green, (biallelic; Spastic paraplegia 46, autosomal recessive, MIM# 614409; MONDO:0013737) PMID:23332916 PMID:23332917
- KLKB1: green, (biallelic; Fletcher factor (prekallikrein) deficiency, MIM# 612423) PMID:15461630 PMID:38050365
- H4C6: amber, (monoallelic; Neurodevelopmental disorder, MONDO:0700092, HIST1H4F-related)
- NOBOX: green, (both monoallelic and biallelic; Premature ovarian failure 5,MIM#611548) PMID:27836978 PMID:21837770
- GEN1 (GEN1 structure-specific endonuclease): red, (monoallelic; Hereditary breast carcinoma, MONDO:0016419)
- MAG (myelin associated glycoprotein): green, (biallelic; Spastic paraplegia 75, autosomal recessive, MIM# 616680; Cerebellar ataxia) PMID:24482476 PMID:26179919
- CUL4B: green, (x-linked; Intellectual developmental disorder, X-linked syndromic, Cabezas type, MIM#300354) PMID:17236139 PMID:19377476
- SMARCD2: green, (biallelic; Specific granule deficiency 2, MIM#	617475; Neutropaenia) PMID:28369036 PMID:28369034
- DGUOK: green, (biallelic; Mitochondrial DNA depletion syndrome 3 (hepatocerebral type), MIM# 251880; Portal hypertension, noncirrhotic, 1, MIM# 617068)
- AIPL1: green, (both monoallelic and biallelic (but biallelic mutations cause a more severe disease form); Leber congenital amaurosis 4, 604393; Cone-rod dystrophy, 604393) PMID:10615133
- B2M: green, (both monoallelic and biallelic; Immunodeficiency 43 MIM# 241600; Sinopulmonary infections) PMID:4186801 PMID:16549777
- ZNF292: green, (monoallelic; Intellectual developmental disorder, autosomal dominant 64	MIM#619188) PMID:31723249
- RAD51: green, (monoallelic; Fanconi anaemia, complementation group R, MIM# 617244) PMID:26253028 PMID:26681308
- FLVCR1: green, (biallelic; posterior column ataxia-retinitis pigmentosa syndrome MONDO:0012177; Neurodevelopmental disorder with microcephaly, absent speech, and hypotonia, MIM#621060) PMID:21070897 PMID:22279524
- CTSD: green, (biallelic; Ceroid lipofuscinosis, neuronal, 10, MIM# 610127; MONDO:0012414) PMID:16685649 PMID:16670177
- UMPS: green, (biallelic; Orotic aciduria, MIM# 258900) PMID:9042911 PMID:33489760
- F7: green, (biallelic; Factor VII deficiency, MIM# 227500; MONDO:0009211) PMID:12181036
- PYCR1: green, (biallelic; cutis laxa) PMID:19648921 PMID:4076251
- NSRP1: green, (biallelic; Epilepsy; Cerebral palsy) PMID:34385670
- IL10RA: green, (biallelic; Inflammatory bowel disease 28, early onset, autosomal recessive, MIM# 613148) PMID:19890111 PMID:21519361
- PBX1: green, (monoallelic; Congenital anomalies of kidney and urinary tract syndrome with or without hearing loss, abnormal ears, or developmental delay, MIM# 617641) PMID:28566479 PMID:29036646
- PAX8: green, (monoallelic; Hypothyroidism, congenital, due to thyroid dysgenesis or hypoplasia, MIM# 218700; Mayer-Rokitansky-K ster-Hauser syndrome (MRKHS)) PMID:33434492 PMID:9590296
- ALX4: green, (both monoallelic and biallelic; Frontonasal dysplasia 2 MIM# 613451; Parietal foramina 2 MIM# 609597) PMID:22829454 PMID:34586326
- PDHB: green, (biallelic; Pyruvate dehydrogenase E1-beta deficiency - MIM#614111) PMID:15138885 PMID:18164639
- SPRTN: green, (biallelic; Ruijs-Aalfs syndrome, MIM# 616200; MONDO:0014527) PMID:25261934
- CAPN5: green, (monoallelic; Vitreoretinopathy, neovascular inflammatory, MIM# 193235) PMID:23055945 PMID:32274441
- NBEA: green, (monoallelic; Neurodevelopmental disorder with or without early-onset generalized epilepsy, MIM# 619157; Intellectual disability) PMID:30269351 PMID:28554332
- FA2H: green, (biallelic; Spastic paraplegia 35, autosomal recessive, MIM#611026) PMID:29423566 PMID:31135052
- PPID: red, (monoallelic; Stutter disorder, (MONDO:0000723), PPID-related) PMID:37977818
- LFNG: green, (biallelic; Spondylocostal dysostosis 3, autosomal recessive, MIM# 609813) PMID:9690472 PMID:16385447
- ALPK1 (alpha kinase 1): green, (monoallelic; Periodic fever, aphthous stomatitis, pharyngitis and adenitis (PFAPA) syndrome; Retinal dystrophy, optic nerve edema, splenomegaly, anhidrosis, and migraine hea) PMID:31053777 PMID:30967659
- SYNCRIP: green, (monoallelic; Neurodevelopmental disorder, MONDO:0700092, SYNCRIP-related) PMID:34157790 PMID:30504930
- SNAPC4: green, (biallelic; Neurodevelopmental disorder with motor regression, progressive spastic paraplegia, and oromotor dysfunction, MIM#	620515) PMID:36965478
- CNNM2: green, (both monoallelic and biallelic (but biallelic mutations cause a more severe disease form); Hypomagnesemia 6, renal MIM#613882; Hypomagnesemia, seizures, and mental retardation MIM#616418) PMID:34604137 PMID:35170241
- SEC63: green, (monoallelic; Polycystic liver disease 2, MIM# 617004) PMID:23209713 PMID:20095989
- MOV10L1: green, (biallelic; Spermatogenic failure 73, MIM#619878) PMID:35476666 PMID:20534472
- SOST: green, (both monoallelic and biallelic; Sclerosteosis 1, OMIM#269500; Craniodiaphyseal dysplasia, OMIM#122860) PMID:20301406 PMID:35160258
- VMA21 (vacuolar ATPase assembly factor VMA21): green, (x-linked; Myopathy, X-linked, with excessive autophagy, MIM# 310440) PMID:27916343 PMID:25809233
- SUFU: green, (both monoallelic and biallelic; Joubert syndrome 32, MIM#617757; Neurodevelopmental disorder, MONDO:0700092, SUFU-related) PMID:28965847 PMID:19533801
- SLC35A2 (solute carrier family 35 member A2): green, (x-linked; Congenital disorder of glycosylation, type IIm (MIM #300896) 30817854; Mild malformation of cortical development with oligodendroglial hyperplasia in epilepsy () PMID:23561849 PMID:24115232
- CCNP: green, (biallelic; Oocyte/zygote/embryo maturation arrest MONDO:0014769) PMID:41005306
- ATF6 (activating transcription factor 6): green, (biallelic; Achromatopsia 7, MIM#616517) PMID:26063662 PMID:26029869
- ATG5: amber, (biallelic; Spinocerebellar ataxia, autosomal recessive 25 MIM#617584) PMID:16625204 PMID:26812546
- TDRD6: green, (biallelic; Infertility disorder, MONDO:0005047, TDRD6-related) PMID:39764564 PMID:39331689
- MAL: amber, (biallelic; Leukodystrophy, hypomyelinating, 28, MIM#  620978) PMID:35217805
- FXN: green, (biallelic; Friedreich ataxia MONDO:0100339) PMID:20301458 PMID:26704351
- SEPTIN2: green, (monoallelic; Neurodevelopmental disorder, MONDO:0700092, SEPTIN2-related) PMID:41408595
- FANCB: green, (x-linked; Fanconi anaemia, complementation group B, MIM# 300514; MONDO:0010351) PMID:15502827
- GJB2: green, (both monoallelic and biallelic; Bart-Pumphrey syndrome, MIM#149200; Deafness, autosomal dominant 3A, MIM#601544) PMID:11179004 PMID:9529365
- MEGF10: green, (biallelic; Myopathy, areflexia, respiratory distress, and dysphagia, early-onset, MIM# 614399) PMID:22101682 PMID:22371254
- BCR: red, (unknown; Leukemia, acute lymphocytic, Philadelphia chromosome positive, somatic 613065; Leukemia, chronic myeloid, Philadelphia chromosome positive, somatic 608232)
- TUBB8: green, (both monoallelic and biallelic; Oocyte maturation defect 2, MIM# 616780) PMID:26789871 PMID:27273344
- SLC25A1: green, (biallelic; Combined D-2- and L-2-hydroxyglutaric aciduria MIM#: 615182, MONDO:0014072; Myasthenic syndrome, congenital, 23, presynaptic, MIM#618197, MONDO:0032596) PMID:26870663 PMID:31527857
- CNTNAP1: green, (biallelic; Hypomyelinating neuropathy, congenital, 3, MIM#618186; Lethal congenital contracture syndrome 7, MIM# 616286) PMID:28374019 PMID:29511323
- CXCR4: green, (monoallelic; WHIM syndrome, MIM# 193670) PMID:12692554
- C8A: amber, (biallelic; C8 deficiency, type I MIM#613790) PMID:9759902 PMID:32769119
- NAA10: green, (x-linked; Microphthalmia, syndromic 1, MIM#	309800; Ogden syndrome MIM#300855) PMID:30842225 PMID:34075687
- ANKRD1: red, (monoallelic; Hypertrophic cardiomyopathy; Dilated cardiomyopathy) PMID:19608030 PMID:19525294
- PANX1 (pannexin 1): green, (both monoallelic and biallelic; Oocyte maturation defect 7, MIM# 618550) PMID:30918116 PMID:32838805
- DSG3: amber, (biallelic; Blistering, acantholytic, of oral and laryngeal mucosa, MIM# 619226) PMID:26763450 PMID:37850634
- ATP2B3: green, (x-linked; Spinocerebellar ataxia, X-linked 1, MIM#302500) PMID:37821930 PMID:36207321
- WNT10A: green, (both monoallelic and biallelic; Odontoonychodermal dysplasia; Schopf-Schulz-Passarge syndrome) PMID:19559398 PMID:30426266
- BLOC1S1: green, (biallelic; Neurodevelopmental disorder, MONDO:0700092, BLOC1S1-related) PMID:33875846
- TRA2B: green, (monoallelic; Ramond-Elliott neurodevelopmental syndrome, MIM# 621421)
- FCN3: red, (biallelic; Immunodeficiency due to ficolin 3 deficiency, MIM# 613860) PMID:25662573 PMID:22226667
- CNGB1: green, (biallelic; Retinitis pigmentosa 45 MIM#613767) PMID:11379879 PMID:15557452
- SNAP25: green, (monoallelic; Neurodevelopmental disorder, MONDO:0700092, SNAP25-related; Myasthenic syndrome, congenital, 18, MIM# 616330) PMID:25003006 PMID:29100083
- BPNT2 (3'(2'), 5'-bisphosphate nucleotidase 2): green, (biallelic; Chondrodysplasia with joint dislocations, GPAPP type MIM#614078) PMID:22887726 PMID:21549340
- CLDN16: green, (biallelic; Hypomagnesemia 3, renal MIM#248250; amelogenesis imperfecta MONDO#0019507, CLDN16-related) PMID:26426912 PMID:16501001
- RP9: red, (monoallelic; Retinitis pigmentosa 9 MIM#180104) PMID:16799052 PMID:16671097
- GPC3: green, (x-linked; Simpson-Golabi-Behmel syndrome, type 1, MIM# 312870)
- DSTYK: amber, (both monoallelic and biallelic; Congenital anomalies of kidney and urinary tract 1, MIM# 610805; Spastic paraplegia 23, MIM# 270750) PMID:23862974 PMID:23862974
- LHCGR: green, (both monoallelic and biallelic; Luteinizing hormone resistance, female, (MIM#238320); Leydig cell hypoplasia with pseudohermaphroditism, (MIM#238320)) PMID:11041448
- WDR72 (WD repeat domain 72): green, (biallelic; Amelogenesis imperfecta, type IIA3, MIM# 613211) PMID:21196691 PMID:27259663
- ZFHX2: red, (monoallelic; congenital insensitivity to pain syndrome, Marsili type MONDO:0958106) PMID:29253101
- HROB: green, (biallelic; Ovarian dysgenesis 11, MIM# 620897) PMID:34707299 PMID:31467087
- AP1G1: green, (both monoallelic and biallelic; Usmani-Riazuddin syndrome, autosomal dominant, MIM# 619467; Usmani-Riazuddin syndrome, autosomal recessive, MIM# 619548) PMID:34102099
- HECW2: green, (both monoallelic and biallelic; Neurodevelopmental disorder with hypotonia, seizures, and absent language, MIM#	617268; intellectual disability) PMID:29807643 PMID:29395664
- ACTG2: green, (monoallelic; Visceral myopathy, MIM#155310; Megacystis-microcolon-intestinal hypoperistalsis syndrome 5, MIM#	619431)
- PCDHGC4: green, (biallelic; Neurodevelopmental disorder with poor growth and skeletal anomalies, MIM# 619880) PMID:34244665
- IRX4: red, (monoallelic; Congenital heart disease MONDO:0005453, IRX4-related) PMID:21544582
- MPZ: green, (both monoallelic and biallelic; Charcot Marie Tooth disease, dominant intermediate D, 60779; Neuropathy, congenital hypomyelinating, 605253) PMID:19293842
- LEMD2: green, (both monoallelic and biallelic; Marbach-Rustad progeroid syndrome, OMIM# 619322; arrhythmogenic right ventricular cardiomyopathy, MONDO:0016587) PMID:31061923 PMID:26788539
- VCL: green, (monoallelic; Cardiomyopathy, dilated, 1W, MIM# 611407) PMID:31983221 PMID:32516855
- GUCA1A: green, (monoallelic; Cone dystrophy-3, MIM# 602093; Cone-rod dystrophy 14, MIM# 602093) PMID:9425234 PMID:15953638
- SLC39A5 (solute carrier family 39 member 5): amber, (monoallelic; Myopia 24, autosomal dominant, MIM# 615946) PMID:35002215 PMID:34302427
- CSDE1: green, (monoallelic; Neurodevelopmental disorder, MONDO:0700092, CSDE1-related) PMID:31579823
- AMHR2: green, (biallelic; Persistent Mullerian duct syndrome, type II MIM#261550) PMID:34810374
- LATS1 (large tumor suppressor kinase 1): red, (monoallelic; cerebral cavernous malformations MONDO:0031037) PMID:35986120
- PTPN4: green, (monoallelic; Neurodevelopmental disorder, MONDO:0700092, PTPN4-related) PMID:17953619 PMID:25424712
- OGDH: green, (biallelic; Oxoglutarate dehydrogenase deficiency, MIM# 203740; Developmental delay) PMID:32383294 PMID:36520152
